GO term: ventricular cardiac muscle tissue morphogenesis
Species: Macaca mulatta
Database: Gene Ontology annotations
Description: The process in which the anatomical structures of cardiac ventricle muscle is generated and organized.
Identifier: GO:0055010
Synonyms: cardiac ventricle muscle morphogenesis; ventricular heart muscle morphogenesis
Parent terms: is a cardiac muscle tissue morphogenesis; part of cardiac ventricle morphogenesis; part of ventricular cardiac muscle tissue development
Child terms with annotated genes: left ventricular cardiac muscle tissue morphogenesis (1); right ventricular cardiac muscle tissue morphogenesis (2); ventricular trabecula myocardium morphogenesis (10); ventricular compact myocardium morphogenesis (6)
Aspect: biological process
Evidence codes: IBA biological aspect of ancestor; IEA electronic annotation

Genes annotated directly (1):
- MYBPC3 (myosin binding protein C3): involved in, IBA; IEA

Genes annotated directly: involved in, IEA (12):
- BMP10 (bone morphogenetic protein 10)
- HAND1 (heart and neural crest derivatives expressed 1)
- ISL1 (ISL LIM homeobox 1)
- MYH6 (myosin heavy chain 6)
- MYL2 (myosin light chain 2)
- MYL3 (myosin light chain 3)
- PKP2 (plakophilin 2)
- PROX1 (prospero homeobox 1)
- SMAD7 (SMAD family member 7)
- TGFB1 (transforming growth factor beta 1)
- TNNC1 (troponin C1, slow skeletal and cardiac type)
- TNNT2 (troponin T2, cardiac type)

Further genes annotated to more specific terms (17):
BMPR1A, DLL4, DSP, EDNRA, ENG, FOXH1, LRP2, MED1, NKX2-5, NOG, NOTCH1, NRG1, POU4F1, RBPJ, TGFB2, TGFBR1, ZFPM2
